# PD229453

Organism: Homo sapiens
Source: Probes & Drugs

Targets (5):
- TGR: biochemical pActivity 4.45
- MEN1 (menin 1): biochemical pActivity 4.6
- RAD51 (RAD51 recombinase): biochemical pActivity 5.32
- KMT2A (lysine methyltransferase 2A): biochemical pActivity 4.6
- FBXO3 (F-box protein 3): biochemical pActivity 4.9
